# Long-chain Fatty Acid Transmembrane Transporter Activity (GO:0005324)

Organism: Homo sapiens
Source: Enrichr library GO Molecular Function 2026
Set type: genes annotated to a Gene Ontology molecular function
Resource: http://www.geneontology.org/

Genes (15):
- FABP1 (fatty acid binding protein 1)
- SLC2A1 (solute carrier family 2 member 1)
- ABCD1 (ATP binding cassette subfamily D member 1)
- FABP4 (fatty acid binding protein 4)
- SLC27A4 (solute carrier family 27 member 4)
- SLC27A2 (solute carrier family 27 member 2)
- SLC27A6 (solute carrier family 27 member 6)
- CD36 (CD36 molecule (CD36 blood group))
- MFSD2A (MFSD2 lysolipid transporter A, lysophospholipid)
- ABCD2 (ATP binding cassette subfamily D member 2)
- ABCD3 (ATP binding cassette subfamily D member 3)
- FABP5 (fatty acid binding protein 5)
- SLC27A1 (solute carrier family 27 member 1)
- SLC27A5 (solute carrier family 27 member 5)
- ABCD4 (ATP binding cassette subfamily D member 4)
